# Heart Diseases

Organism: Homo sapiens
Source: Enrichr library DisGeNET
Set type: genes associated with a disease
Resource: https://www.disgenet.org

Genes (324):
ABCA1, ABCB1, ABCC1, ABCC2, ABCC9, ABO, ACCS, ACE, ACE2, ACSS2, ACTB, ADGRL4, ADM, ADRA2A, ADRB1, AGT, AGTR1, AKR1A1, ALB, ALDH2, AMACR, AMPD1, ANGPT2, ANK2, ANXA5,
APEX1, APLNR, APOA5, APOB, APOC1, APOC3, APOE, AR, ARHGEF12, ASXL2, ATP2A2, ATP5PF, B2M, BAX, BCL2L1, BMPR2, BNIP3, BNIP3L, BRAF, BSG, BSN, CACNA1C, CALM1, CALM2, CALM3,
CASP9, CASQ2, CAT, CAV3, CBS, CCN1, CCN2, CCNA2, CD36, CFC1, CHD7, CHDH, CHRM3, CMA1, CORIN, CP, CRP, CSF3, CTF1, CXADR, CYBA, CYP11B1, CYP1A1, CYP2E1, DBT,
DES, DIO3, DLK1, DMD, DNAH8, DNAJC19, DSG2, DSP, EDN1, EEF1A2, EGFR, EHD3, EMD, EMILIN2, ENTPD1, EP300, EPHB2, EPO, ERVK-10, ERVK-18, ERVK-19, ERVK-21, ERVK-24, ERVK-25, ERVK-7,
ERVK-8, ERVK-9, F3, FABP3, FBN1, FGB, FGF1, FGF2, FGF23, FSD1, FSD1L, FXN, GAA, GABPA, GAPDH, GAST, GATA4, GCG, GHR, GHRL, GJA1, GLA, GPER1, GRK2, GRK3,
GRK5, GSTK1, HADHB, HAND1, HDAC1, HDAC3, HFE, HGF, HIF1A, HNF4A, HOTAIR, HOXC5, HPGDS, HSPB6, HTR4, HTT, IDUA, IGF1, IL18, IL1A, IL1B, IL1RN, IL6, ILK, IRF1,
JAK2, JUP, KCNA3, KCNE1, KCNH1, KCNJ2, KCNQ1, KHK, KIR2DL2, KIR2DL3, KIR2DS2, KLF13, LBH, LCK, LDB3, LEP, LGALS3, LIPE, LMNA, LOX, LPA, LPL, MAP1S, MAPK1, MB,
MEF2A, MET, MICA, MINK1, MIR100, MIR146A, MIR195, MIR206, MIR21, MIR34A, MIR499A, MIR675, MMP3, MMP9, MSTN, MT2A, MTHFR, MTOR, MYBPC3, MYC, MYD88, MYH7, MYLK, MYOM2, NCF4,
NCOA6, NF1, NFATC1, NFE2L2, NFKB1, NKX2-5, NLRP3, NOS2, NOS3, NOTCH1, NOTCH3, NOX5, NPC1L1, NPHS2, NPPA, NPPB, NPPC, NPR3, NQO1, NR0B2, NR3C2, NRIP1, OCA2, OGG1, PAPPA,
PDE5A, PDE9A, PDLIM3, PELI1, PF4, PF4V1, PIK3CA, PIK3CB, PIK3CD, PIK3CG, PITX2, PKP1, PKP2, PLA2G15, PLN, PNPLA2, PON1, PON2, POTEF, PPARA, PPARGC1A, PPP2CA, PPP3CA, PRDM16, PRDM6,
PRH1, PRH2, PRKG1, PSMA2, PTGIR, PTPN11, PTTG1, RAC2, RAMP3, RARG, REN, REST, RETN, RRAD, RUNX2, RYR2, S1PR2, SCARB1, SCN10A, SCN5A, SCO1, SELP, SEMA6A, SERPINF1, SETD2,
SF3B1, SGCD, SGK1, SHBG, SIRT1, SLC3A2, SLC4A3, SLC5A1, SLCO6A1, SOD2, SPP1, STAT3, STRA6, SYNE1, TAM, TAS2R50, TBX20, TBX5, TCF4, TEAD3, TEAD4, TECR, TGFB1, TH, THAP5,
THBD, THBS1, TIMP1, TMSB4X, TNC, TNF, TNNI3, TNNI3K, TNNT2, TRPC3, TRPM4, TTN, TTR, UNC45B, VAMP8, VCL, VEGFA, VEGFB, VKORC1, VPS51, VWF, XDH, XRCC6, ZC3H12A
